Gene list: fancc
Species: Homo sapiens
Database: Harmonizome dataset GeneRIF Biological Term Annotations
Description: Fanconi anemia, complementation group C. The Fanconi anemia complementation group (FANC) currently includes FANCA, FANCB, FANCC, FANCD1 (also called BRCA2), FANCD2, FANCE, FANCF, FANCG, FANCI, FANCJ (also called BRIP1), FANCL, FANCM and FANCN (also called PALB2). The previously defined group FANCH is the same as FANCA. Fanconi anemia is a genetically heterogeneous recessive disorder characterized by cytogenetic instability, hypersensitivity to DNA crosslinking agents, increased chromosomal breakage, and defective DNA repair. The members of the Fanconi anemia complementation group do not share sequence similarity; they are related by their assembly into a common nuclear protein complex. This gene encodes the protein for complementation group C. [provided by RefSeq, Jul 2008] (NCBI Entrez Gene Database, 2176)
Set type: biological term
Association: gene-biological term associations from literature-supported statements describing functions of genes
Measurement: association by literature curation

Genes (13):
- XPA (XPA, DNA damage recognition and repair factor)
- FANCE (FA complementation group E)
- BRCA2 (BRCA2 DNA repair associated)
- EIF2AK2 (eukaryotic translation initiation factor 2 alpha kinase 2)
- BLM (BLM RecQ like helicase)
- FANCC (FA complementation group C)
- XRCC6 (X-ray repair cross complementing 6)
- FANCL (FA complementation group L)
- FANCD2 (FA complementation group D2)
- FANCA (FA complementation group A)
- PHF2 (PHD finger protein 2)
- PTCH1 (patched 1)
- MDC1 (mediator of DNA damage checkpoint 1)
